p160
Homo sapiens, Harmonizome dataset GeneRIF Biological Term Annotations

Set type: biological term
Association: gene-biological term associations from literature-supported statements describing functions of genes
Measurement: association by literature curation

Genes (15):
AR, BRCA2, ESR1, FLII, MAPK14, MYBBP1A, NCOA1, NCOA2, NCOA3, NR1I3, NR3C1, PSEN2, RB1, ROCK1, TFRC
